Organism: Homo sapiens
Source: miEAA, NPInter precursor

microRNAs (3):
- hsa-mir-181c
- hsa-mir-181d
- hsa-mir-320a

microRNA set: RP11-316M1.12
